Organism: Schizosaccharomyces pombe
Source: PomBase single-locus phenotype annotations

Genes whose perturbation gives this phenotype (1):
- pmt3 (small ubiquitin-like modifier pmt3): pmt3-KallR (amino_acid_mutation, Not assayed or wild type, gel electrophoresis) PMID:41330900

Phenotype: FYPO:0010021
Identifier: FYPO:0010021
